Organism: Homo sapiens
Source: miEAA, NPInter precursor

microRNAs (4):
- hsa-mir-150
- hsa-mir-26a-1
- hsa-mir-320a
- hsa-mir-6838

microRNA set: ACTN4
